Relations of Homo sapiens GPR20 in curated interaction databases, through Pathway Commons

GPR20 interacts with FKBP7 (IntAct) [PMID 22665516]; JAM2 (IntAct/BioGRID) [PMID 21988832]; PDIA5 (IntAct) [PMID 22665516]; POLR1H (IntAct/BioGRID) [PMID 21988832]; RPL31 (IntAct/BioGRID) [PMID 21988832]; SOST (IntAct/BioGRID) [PMID 22206666].